microRNA set: NF1
Species: Homo sapiens
Database: miEAA, NPInter mature

microRNAs (128):
- hsa-miR-103a-2-5p
- hsa-miR-107
- hsa-miR-1205
- hsa-miR-1237-3p
- hsa-miR-1258
- hsa-miR-1271-3p
- hsa-miR-128-3p
- hsa-miR-1282
- hsa-miR-1286
- hsa-miR-1294
- hsa-miR-1305
- hsa-miR-130a-3p
- hsa-miR-1323
- hsa-miR-1324
- hsa-miR-135a-5p
- hsa-miR-135b-3p
- hsa-miR-140-3p
- hsa-miR-148a-3p
- hsa-miR-148b-3p
- hsa-miR-149-3p
- hsa-miR-152-3p
- hsa-miR-154-3p
- hsa-miR-15a-3p
- hsa-miR-15b-3p
- hsa-miR-16-1-3p
- hsa-miR-17-3p
- hsa-miR-182-3p
- hsa-miR-18a-3p
- hsa-miR-1913
- hsa-miR-193a-3p
- hsa-miR-193b-3p
- hsa-miR-195-3p
- hsa-miR-196a-3p
- hsa-miR-19a-3p
- hsa-miR-19b-1-5p
- hsa-miR-2054
- hsa-miR-20a-3p
- hsa-miR-2116-3p
- hsa-miR-216a-3p
- hsa-miR-218-2-3p
- hsa-miR-219a-1-3p
- hsa-miR-219a-5p
- hsa-miR-22-3p
- hsa-miR-27a-3p
- hsa-miR-27b-3p
- hsa-miR-299-3p
- hsa-miR-29a-3p
- hsa-miR-301b-3p
- hsa-miR-302c-3p
- hsa-miR-3074-3p
- hsa-miR-31-3p
- hsa-miR-3116
- hsa-miR-3117-3p
- hsa-miR-3126-3p
- hsa-miR-3128
- hsa-miR-3144-3p
- hsa-miR-3148
- hsa-miR-3154
- hsa-miR-3164
- hsa-miR-3174
- hsa-miR-3183
- hsa-miR-3185
- hsa-miR-3192-5p
- hsa-miR-32-3p
- hsa-miR-3200-3p
- hsa-miR-320e
- hsa-miR-323b-3p
- hsa-miR-324-3p
- hsa-miR-335-3p
- hsa-miR-33b-3p
- hsa-miR-34a-3p
- hsa-miR-34c-3p
- hsa-miR-34c-5p
- hsa-miR-3681-3p
- hsa-miR-374a-3p
- hsa-miR-377-3p
- hsa-miR-378a-3p
- hsa-miR-378b
- hsa-miR-378c
- hsa-miR-380-3p
- hsa-miR-410-3p
- hsa-miR-422a
- hsa-miR-424-3p
- hsa-miR-4307
- hsa-miR-4310
- hsa-miR-4312
- hsa-miR-4314
- hsa-miR-449a
- hsa-miR-449b-3p
- hsa-miR-452-3p
- hsa-miR-466
- hsa-miR-488-3p
- hsa-miR-497-3p
- hsa-miR-502-3p
- hsa-miR-509-3-5p
- hsa-miR-509-3p
- hsa-miR-513c-5p
- hsa-miR-514b-3p
- hsa-miR-515-3p
- hsa-miR-519e-3p
- hsa-miR-532-3p
- hsa-miR-544a
- hsa-miR-545-3p
- hsa-miR-548a-3p
- hsa-miR-548d-3p
- hsa-miR-548e-3p
- hsa-miR-548f-3p
- hsa-miR-548m
- hsa-miR-548n
- hsa-miR-548o-3p
- hsa-miR-555
- hsa-miR-556-3p
- hsa-miR-568
- hsa-miR-576-3p
- hsa-miR-583
- hsa-miR-610
- hsa-miR-618
- hsa-miR-630
- hsa-miR-643
- hsa-miR-658
- hsa-miR-660-5p
- hsa-miR-661
- hsa-miR-670-3p
- hsa-miR-6838-5p
- hsa-miR-760
- hsa-miR-889-3p
- hsa-miR-944
- hsa-miR-96-5p
